# breast sarcoma

Organism: Homo sapiens
Source: Harmonizome dataset DISEASES Text-mining Gene-Disease Association Evidence Scores
Set type: disease
Association: gene-disease associations from automated text-mining of biomedical literature
Measurement: association by text-mining

A breast cancer that has_material_basis_in abnormally proliferating cells derives_from mesenchymal cells. (Human Disease Ontology, DOID_3017)

Genes (21):
C1QTNF12, STIM1, CALD1, CD34, CALB1, PVALB, KRT14, KRT8, ERBB2, TP53, TFRC, GFAP, MB, HBA1, F8, HBA2, MYOG, MYOD1, PTPRC, ESR1, PGR
